functional diarrhea
Homo sapiens, Harmonizome dataset DISEASES Text-mining Gene-Disease Association Evidence Scores

Set type: disease
Association: gene-disease associations from automated text-mining of biomedical literature
Measurement: association by text-mining

Genes (15):
- ITM2B (integral membrane protein 2B)
- FGF19 (fibroblast growth factor 19)
- NR1H4 (nuclear receptor subfamily 1 group H member 4)
- HTR3A (5-hydroxytryptamine receptor 3A)
- MKI67 (marker of proliferation Ki-67)
- MMP14 (matrix metallopeptidase 14)
- NTS (neurotensin)
- TNC (tenascin C)
- GHRL (ghrelin and obestatin prepropeptide)
- MMP1 (matrix metallopeptidase 1)
- DNTT (DNA nucleotidylexotransferase)
- TAC1 (tachykinin precursor 1)
- ATP12A (ATPase H+/K+ transporting non-gastric alpha2 subunit)
- ATP4A (ATPase H+/K+ transporting subunit alpha)
- CDH1 (cadherin 1)
